Organism: Homo sapiens
Source: Human Phenotype Ontology gene annotations

Genes with this phenotype in their diseases (8):
- ATIC (5-aminoimidazole-4-carboxamide ribonucleotide formyltransferase/IMP cyclohydrolase): AICA-ribosiduria (OMIM:608688, 1/1)
- COL25A1 (collagen type XXV alpha 1 chain): Neurogenic arthrogryposis multiplex congenita (ORPHA:1143, occasional)
- DPAGT1 (dolichyl-phosphate N-acetylglucosaminephosphotransferase 1): DPAGT1-CDG (ORPHA:86309, occasional); DPAGT1-congenital disorder of glycosylation (OMIM:608093)
- EPHB4 (EPH receptor B4): Meige disease (ORPHA:90186, frequent)
- ERGIC1 (endoplasmic reticulum-golgi intermediate compartment 1): Neurogenic arthrogryposis multiplex congenita (ORPHA:1143, occasional)
- SCYL2 (SCY1 like pseudokinase 2): Neurogenic arthrogryposis multiplex congenita (ORPHA:1143, occasional)
- SOX9 (SRY-box transcription factor 9): Campomelic dysplasia (ORPHA:140, frequent)
- WNK3 (WNK lysine deficient protein kinase 3): Prieto syndrome (OMIM:309610)

Further genes annotated to more specific terms (130):
EXTL3, METTL27, WHCR, KMT2D, FDXR, BRPF1, KIF15, MASP1, VANGL2, MSL2, TBXT, FUZ, CTCF, LIFR, PRR12, USP9X, FANCF, H4C5, FAT4, ELN, ZNF699, RAB23, FKBP6, DVL1, PTBP1,
TMEM270, SLC6A11, SLC6A1, SMC5, NCAPG2, CDK10, POLA1, DNAJC30, DCHS1, PIGG, GTF2I, SUGCT, B3GLCT, TAF1, CD96, RNU5B-1, SMG9, KCNK9, EIF4H, BAZ1B, TBX5, ARID1B, TCF4, CPLX1, CAMK2G,
RNU4-2, DYRK1A, DVL3, COX7B, TBL2, NDUFB11, YWHAE, MED16, B9D2, SETD5, CAPN15, PSMD12, GTF2IRD1, HOXA13, WLS, CLIP2, HIC1, KDM6B, LIMK1, SCARF2, TM2D3, DEAF1, VANGL1, ROR2, SMAD4,
BAP1, FRYL, ALPL, DONSON, LETM1, BUD23, ERI1, DHCR7, FGFRL1, ODC1, GRB10, NELFA, NXN, STX1A, TBX4, OTUD6B, RFC2, MAN2C1, HCCS, MED12, RMRP, FZD2, LRRC7, KMT2A, WNT5A,
SPOP, HNRNPK, ASXL1, RPL10, KDM6A, VPS37D, BICD2, ZIC3, CTBP1, DHPS, PRMT7, COLEC10, GNB2, EBP, HIVEP2, AFF3, AEBP1, KANSL1, SHANK3, DICER1, GTF2IRD2, TMCO1, NSD2, CAPRIN1, SMOC1,
NCF1, TOP2B, ANK1, NADSYN1, PAFAH1B1

Phenotype: Skin dimple
Skin dimples are cutaneous indentations that are the result of tethering of the skin to underlying structures (bone) causing an indentation.
Identifier: HP:0010781
Synonyms: Skin dimples
Parent terms: is a Localized skin lesion
Child terms with annotated genes: Sacral dimple (127); Skin dimple over apex of long bone angulation (1); Shoulder dimple (2); Pretibial dimple (1)
